# MP:0002674 abnormal sperm motility

Organism: Mus musculus
Source: Enrichr library MGI Mammalian Phenotype 2017
Set type: genes associated with a phenotype

Genes (21):
Adcy10 B4galt1 Brdt Catsper1 Celf3 Chdh Cnr1 Ddhd1 Fkbp4 Gpx4 Grid2 Kcnj6 Nsun7 Prkaca Prm1 Prm2 Ros1 Slc2a8 Sult1e1 Usp2 Wnt7a
